Organism: Xenopus tropicalis
Source: Alliance of Genome Resources disease annotations
Evidence codes: IEA electronic annotation

Associated genes (1):
- alg14 (ALG14, UDP-N-acetylglucosaminyltransferase subunit): implicated via orthology, IEA based on ALG14 (Hsa)

Disease: congenital myasthenic syndrome 15
A congenital myasthenic syndrome characterized by onset of progressive fatigable proximal muscle weakness in childhood that has material basis in compound heterozygous mutation in the ALG14 gene on chromosome 1p21.
Identifier: DOID:0110658
Synonyms: CMS15; CMSWTA; congenital myasthenic syndrome 15 without tubular aggregates; congenital myasthenic syndrome without tubular aggregates
Parent terms: is a autosomal recessive disease; is a congenital myasthenic syndrome
